# CD4+ Tcells

Organism: Homo sapiens
Source: Enrichr library Human Gene Atlas
Set type: genes expressed above or below average in a tissue or tissue sample
Resource: http://biogps.org/downloads/

Genes (533):
DNAJB1, CLEC2D, UBR1, TUBGCP6, STX16, RUFY2, OXLD1, SNRK, TMC6, ZC3HAV1, ARHGEF18, FLJ10213, GRAP, PRKCQ, TNFSF8, SYNE1, FLJ23042, CLUHP3, LOC93622, GRAP2, DCAF5, TRAPPC14, NSUN5P2, SPSB3, RHOT2,
KAT6A, SEPTIN6, ITPR3, LMF2, VPS39, U2SURP, SIVA1, ZNF276, PTPRCAP, DENND2D, TRMT1, GTF2H2B, HNRNPD, MDN1, CD84, GIMAP7, TRMO, LOC153222, DENND1C, PDE7A, PCYOX1L, ITGB7, GZMK, MED17, ZEB1,
CNOT8, ADD3, EML3, ARHGEF6, ANKRD11, DFFB, TRIM39, EEIG1, SMYD4, THSD1P1, IPO8, LOC126917, ZBTB40, ZFC3H1, MGA, THEM4, UBA7, ST6GAL1, HNRNPH1, MFSD12, THADA, ACAD11, CD3G, CD27, TBC1D10C,
TNFRSF25, PTPRC, ZNF514, NOL9, OGT, ADAT2, SAMD9, ATRX, NAA16, MACF1, LEPROTL1, PBXIP1, PIK3CD, TRADD, CDC14A, FYN, TSC22D3, SNX20, TBC1D4, PRPF3, GMCL1, PRO1051, PRMT2, RBL2, PIK3R1,
ARHGAP45, TRD, MMS19, SNRNP200, EVL, RRN3P1, CYLD, RNF125, AP1G2, ARGLU1, NPHP3, CHD3, SGF29, ANKZF1, CXCR4, CA5BP1, SUGP1, INPP4B, NCOR1, ATP8B2, GOLGA8A, PGGHG, MRPS21, GBP1, TRA,
LAX1, RORA, GPR171, SOS1, CREBZF, RIGI, UBXN7, WDR73, HECA, TRAV8-3, LOC100127972, AGK, YJU2B, DDX60, TMEM50B, ARHGAP15, ZNF512, CERK, STK10, ARFRP1, BRD9, CDK5RAP1, ATP11B, STAG3, NLRC5,
RASGRP1, MAX, GPR155, ZNF335, RESF1, TAFAZZIN, KMT2A, DYRK2, PHF1, PIK3IP1, SEC31B, PASK, LLGL2, BIRC6, TRAF5, MRTFA, ZFP36L2, WIPF1, NSUN5P1, GIMAP5, SZT2, AP4B1, FLT3LG, TMEM71, ZNF692,
PHF3, DCP1A, SEPTIN1, SHFL, BTN3A1, ULK3, N4BP2L2, ZNF251, SYNRG, MSL3, IL32, ITFG2, TXNIP, TTC14, LDLRAP1, ZNFX1, OGA, BTN3A2, EML4, TRA2A, LINS1, PNISR, LUC7L3, L3MBTL2, VPS13C,
TRBC1, RAPGEF6, BOD1L1, LOC374443, MLXIP, UBR2, GIMAP6, FUS, RASGRP2, ICOS, CDK5RAP3, LCP2, RHOH, CD28, WDR59, IL7R, LY9, HNRNPDL, PMS2P3, ZAP70, DIDO1, RXRB, DIP2A, PLK3, ERCC5,
CLK4, CYTH1, SECISBP2, DLG1, AKAP17A, SKAP1, SSBP1, RINL, LRCH4, TUG1, TUT4, CD3E, FAM193B, PRRC2C, MON2, CASP8AP2, GOLGA8B, GGA3, STAMBPL1, BTN3A3, DMAP1, SIRPG, CCDC14, ENGASE, SGSM3,
BICDL1, IL11RA, TXK, RPL10, MBD1, GIN1, YTHDC2, EIF4A1, CXXC1, TAF3, TAB2, PRP4K, FYB1, HNRNPM, MTRF1, DOCK10, ALG12, PCED1B, SH2D3A, ZNF211, USP24, DDX17, WWP1, TRANK1, ZNF700,
MALAT1, SP140L, FHIT, PDE3B, TRAT1, UBXN4, RLF, RHOF, TRAC, APOL3, UBASH3A, NUP210, PEX16, MPHOSPH8, PDCD4, SMARCA2, HARS2, LOC441385, KDM5D, TMC8, MARCHF6, HNRNPA3, FLYWCH1, DKFZP586A011, UBE2Q2,
TRPM7, TNFAIP3, WDR37, RICTOR, TMEM259, CASP8, XRN1, KLF2, CD7, FAM78A, KIAA0855, POGLUT1, GRK6, ARAP2, NMRK1, NKTR, SH2B1, ABCC10, BMAL1, DGKA, PAG1, RSRP1, UBE2G2, EIF4B, PCNX1,
SRSF11, CORO7, RPS6KA3, STK38, WDR55, BCL2, NF1, FCMR, STAT5B, MED28, RGS14, ETS1, FAM241B, TNRC6B, ARHGEF1, MTERF4, PLCG1, REPS1, ATF7IP2, TRMT13, ZBED5, MTRFR, FCSK, MED6, SF3B1,
QRICH1, ANXA11, FBXL14, ARHGAP4, DPH5, KCNH2, HERPUD2, ARL16, TARDBP, CARD8, SGSM2, APBA3, TIGD1, UBR5, ACAP1, LEMD2, IRF3, ZNF44, CD69, MED23, ATG16L1, TRIB2, LOC84663, REX1BD, CCR7,
NLRC3, SRSF7, TXLNGY, IKZF1, MBNL1, ANAPC5, FASTK, NSUN5, ATM, ASXL1, ZNF558, CASP10, APBA2, SMCHD1, NSMCE3, CDK10, AQR, SGSH, DENND4C, GVINP1, HNRNPL, ZBTB25, GIMAP1, LCK, PPWD1,
MZF1, ITK, RNF44, NMT2, PRR14, GIMAP2, LOC728855, TBC1D10A, PARP8, LEF1, OSGEPL1, ALG10, SYTL1, URI1, CD3D, ZNF559, RSBN1, KRI1, E4F1, MEGF6, PRKY, CDK13, ERCC6L2, HAPLN3, ADAT1,
RELA, STAG3L1, CUL9, PAPOLA, GALT, SENP7, NFRKB, ZBTB14, CLN3, EIF2B5, PAN2, TNIK, ZNF75D, RETREG1, P2RY8, XPC, SBF1, CELF1, BTN2A1, DPH1, DNAH1, SRSF10, HNRNPA1, ATXN7, TRIM14,
CDK11A, KDM2A, SFI1, PPIL2, NSUN6, DNAJC17, IL16, TMEM63A, ANKRD55, G3BP2, RNF216, SPOCK2, NOSIP, ARSG, MAP3K7, TRAF3IP3, CHMP7, USP20, IKBKB, CLK2, MITD1, ANKRD17, NDE1, LONP2, DEF6,
ESYT1, AHSA2P, TMEM65, SIGIRR, ZDHHC6, BRF1, PLSCR3, USP34, METTL3, FBXW2, CDC25B, TOMM34, ANKRD12, BCL11B, UHRF2, RNF213, SRSF5, SLFN5, ZRANB2, IRAK4, CCNL2, SON, AKAP13, SF1, TPP2,
LBH, ZNF264, POLR2J2, CD2BP2, FLI1, RBM5, MTRR, RPS6KB1, SLC7A6, ERAP1, STAT1, ANGEL2, PHYKPL, RIPK1, CD6, LUC7L, CD2, TECPR1, TCF7, ICAM2, HERC4, RBM26, INTS3, MARCHF9, HCG26,
RELCH, NFATC2IP, ARFGEF1, ZNF266, UTP25, RIPOR2, NLRP1, OMA1
